# Severe sensorineural hearing impairment

Organism: Homo sapiens
Source: DisGeNET, all sources
Class: Disease or Syndrome

Score 0.1 to 0.3 (11):
GJB2 TRIOBP ATP6V1B2 BRAF PSMC3 PTPN11 RAF1 TK2 CHSY1 GPSM2 ADGRV1

Score below 0.1, mostly text-mined (12):
ABR, COL9A3, COX8A, MPV17, SLC26A4, TECTA, IMMT, MYO15A, CABP2, MYH14, PDZD7, SLC26A5

UMLS: C4021533
